Congenital Aneurysm Of Ascending Aorta
Homo sapiens, Harmonizome dataset DisGeNET Gene-Disease Associations

Link: https://www.disgenet.org/browser/0/1/0/C0345050
Set type: disease
Association: gene-disease associations curated from genetic association studies
Measurement: genetic association by data aggregation from genome-wide association and other genetic association studies

Genes (15):
- ACTA2 (actin alpha 2, smooth muscle)
- ACTB (actin beta)
- COL3A1 (collagen type III alpha 1 chain)
- EFEMP2 (EGF-like fibulin extracellular matrix protein 2)
- FBN1 (fibrillin 1)
- FOXE3 (forkhead box E3)
- LOX (lysyl oxidase)
- MMP3 (matrix metallopeptidase 3)
- MYH11 (myosin heavy chain 11)
- MYLK (myosin light chain kinase)
- NOTCH1 (notch receptor 1)
- PPARG (peroxisome proliferator activated receptor gamma)
- SMAD3 (SMAD family member 3)
- SRFBP1 (serum response factor binding protein 1)
- TGFBR2 (transforming growth factor beta receptor 2)
